Yarrowia lipolytica CLIB122: curated Gene Ontology annotations
Source: UniProt-GOA
Evidence codes: EXP inferred from experiment; IDA direct assay; IGI genetic interaction; IMP mutant phenotype; ISS sequence or structural similarity

ER to Golgi ceramide transport (biological process, GO:0035621)
- SVF1 (Ceramide-binding protein SVF1): involved in, ISS

GMP biosynthetic process (biological process, GO:0006177)
- GUA1 (GMP synthase [glutamine-hydrolyzing]): involved in, ISS

attachment of spindle microtubules to kinetochore (biological process, GO:0008608)
- DAD2 (DASH complex subunit DAD2): involved in, ISS
- DAM1 (DASH complex subunit DAM1): involved in, ISS
- SPC19 (DASH complex subunit SPC19): involved in, ISS
- DAD1 (DASH complex subunit DAD1): involved in, ISS
- DAD4 (DASH complex subunit DAD4): involved in, ISS

cellular detoxification (biological process, GO:1990748)
- MTP3 (Metallothionein-3): involved in, ISS

citrate transport (biological process, GO:0015746)
- CEX1 (Citrate exporter 1): involved in, IMP PMID:32990722

dolichol-linked oligosaccharide biosynthetic process (biological process, GO:0006488)
- RFT1 (Man(5)GlcNAc(2)-PP-dolichol translocation protein RFT1): involved in, ISS
- ALG1 (Chitobiosyldiphosphodolichol beta-mannosyltransferase): involved in, ISS

double-strand break repair via classical nonhomologous end joining (biological process, GO:0097680)
- LIG4 (DNA ligase 4): involved in, ISS

error-free postreplication DNA repair (biological process, GO:0042275)
- RAD5 (DNA-dependent ATPase/E3 ubiquitin-protein ligase RAD5): involved in, ISS

export across plasma membrane (biological process, GO:0140115)
- CEX1: involved in, IMP PMID:32990722

glycolipid translocation (biological process, GO:0034203)
- RFT1: involved in, ISS

iron-sulfur cluster assembly (biological process, GO:0016226)
- NAR1 (Cytosolic Fe-S cluster assembly factor NAR1): involved in, ISS

mRNA cis splicing, via spliceosome (biological process, GO:0045292)
- CWC2 (Pre-mRNA-splicing factor CWC2): involved in, ISS

mRNA splicing, via spliceosome (biological process, GO:0000398)
- CWC15 (Pre-mRNA-splicing factor CWC15): involved in, ISS

mannitol metabolic process (biological process, GO:0019594)
- YALI0B16192g (Probable NADP-dependent mannitol dehydrogenase): involved in, IDA PMID:23608762

mitochondrial electron transport, succinate to ubiquinone (biological process, GO:0006121)
- YALI0F11957g (Succinate dehydrogenase assembly factor 2, mitochondrial): involved in, ISS

mitochondrial magnesium ion transmembrane transport (biological process, GO:0045016)
- LPE10 (Mitochondrial inner membrane magnesium transporter LPE10): involved in, ISS

mitotic sister chromatid biorientation (biological process, GO:1990758)
- DAD2: involved in, ISS
- DAM1: involved in, ISS
- SPC19: involved in, ISS
- NDC80 (Probable kinetochore protein NDC80): involved in, ISS
- DAD1: involved in, ISS
- DAD4: involved in, ISS

peptide catabolic process (biological process, GO:0043171)
- YALI0F00396g (Leucine aminopeptidase 2): involved in, ISS

peroxisome organization (biological process, GO:0007031)
- YALI0_D27302g (Peroxin/Ferlin domain-containing protein): involved in, IMP PMID:10637297

positive regulation of RNA splicing (biological process, GO:0033120)
- CWC2: involved in, ISS

positive regulation of cell cycle (biological process, GO:0045787)
- CWC2: involved in, ISS

protein N-linked glycosylation (biological process, GO:0006487)
- RFT1: involved in, ISS

protein histidyl modification to diphthamide (biological process, GO:0017183)
- CBR1 (NADH-cytochrome b5 reductase 1): involved in, ISS
- DPH3 (Diphthamide biosynthesis protein 3): involved in, ISS
- DPH1 (2-(3-amino-3-carboxypropyl)histidine synthase subunit 1): involved in, ISS
- DPH2 (2-(3-amino-3-carboxypropyl)histidine synthase subunit 2): involved in, ISS
- DPH5 (Diphthine methyl ester synthase): involved in, ISS

protein homotetramerization (biological process, GO:0051289)
- YALI0B16192g: involved in, ISS

protein import into peroxisome matrix (biological process, GO:0016558)
- PEX20 (Peroxisome biogenesis protein 20): involved in, IDA PMID:9679140; involved in, IDA PMID:31042004

protein maturation (biological process, GO:0051604)
- YAE1 (Protein YAE1): involved in, ISS

protein transport along microtubule to mitotic spindle pole body (biological process, GO:1990976)
- DAD2: involved in, ISS
- DAM1: involved in, ISS
- SPC19: involved in, ISS
- DAD1: involved in, ISS
- DAD4: involved in, ISS

protein-FAD linkage (biological process, GO:0018293)
- YALI0F11957g: involved in, ISS

proteolysis (biological process, GO:0006508)
- CYM1 (Presequence protease, mitochondrial): involved in, ISS

rRNA processing (biological process, GO:0006364)
- GRC3 (Polynucleotide 5'-hydroxyl-kinase GRC3): involved in, ISS

replication fork reversal (biological process, GO:0071932)
- RAD5: involved in, ISS

response to unfolded protein (biological process, GO:0006986)
- KAR2 (Endoplasmic reticulum chaperone BiP): involved in, ISS

ribosomal small subunit biogenesis (biological process, GO:0042274)
- NOP14 (Probable nucleolar complex protein 14): involved in, ISS

sister chromatid biorientation (biological process, GO:0031134)
- SPC24 (Probable kinetochore protein SPC24): involved in, ISS

sphingolipid biosynthetic process (biological process, GO:0030148)
- TSC10 (3-ketodihydrosphingosine reductase TSC10): involved in, ISS

spliceosomal snRNP assembly (biological process, GO:0000387)
- CWC2: involved in, ISS

tRNA thio-modification (biological process, GO:0034227)
- NCS2 (Cytoplasmic tRNA 2-thiolation protein 2): involved in, ISS
- NCS6 (Cytoplasmic tRNA 2-thiolation protein 1): involved in, ISS

tRNA wobble base 5-methoxycarbonylmethyl-2-thiouridinylation (biological process, GO:0002926)
- CBR1: involved in, ISS
- DPH3: involved in, ISS

tRNA wobble uridine modification (biological process, GO:0002098)
- NCS2: involved in, ISS
- NCS6: involved in, ISS

transcription initiation-coupled chromatin remodeling (biological process, GO:0045815)
- SWR1 (Chromatin remodeling protein SWR1): involved in, ISS

translesion synthesis (biological process, GO:0019985)
- RAD5: involved in, ISS

trehalose biosynthetic process (biological process, GO:0005992)
- TPS1 (Alpha,alpha-trehalose-phosphate synthase [UDP-forming]): involved in, IGI with UniProtKB:Q00764 PMID:21931609

1,4-alpha-glucan branching enzyme activity (molecular function, GO:0003844)
- GLC3 (1,4-alpha-glucan-branching enzyme): enables, ISS

2-(3-amino-3-carboxypropyl)histidine synthase activity (molecular function, GO:0090560)
- DPH1: enables, ISS; contributes to, ISS
- DPH2: contributes to, ISS

2-methylcitrate dehydratase activity (molecular function, GO:0047547)
- PDH1 (2-methylcitrate dehydratase, mitochondrial): enables, EXP PMID:7117251

2-methylcitrate synthase activity (molecular function, GO:0050440)
- YALI0E02684g (2-methylcitrate synthase, mitochondrial): enables, EXP PMID:7117251

3-dehydrosphinganine reductase activity (molecular function, GO:0047560)
- TSC10: enables, ISS

4 iron, 4 sulfur cluster binding (molecular function, GO:0051539)
- DPH1: enables, ISS
- DPH2: enables, ISS

5'-3' DNA helicase activity (molecular function, GO:0043139)
- CHL1 (ATP-dependent DNA helicase CHL1): enables, ISS

5-aminolevulinate synthase activity (molecular function, GO:0003870)
- HEM1 (5-aminolevulinate synthase, mitochondrial): enables, ISS

ATP hydrolysis activity (molecular function, GO:0016887)
- RRP3 (ATP-dependent rRNA helicase RRP3): enables, ISS
- CHL1: enables, ISS
- ACT1 (Actin): enables, ISS
- RAD5: enables, ISS
- SWR1: enables, ISS
- PEX6 (Peroxisomal ATPase PEX6): enables, ISS
- KAR2: enables, ISS

ATP-dependent H2AZ histone chaperone activity (molecular function, GO:0140849)
- SWR1: enables, ISS

ATP-dependent activity, acting on DNA (molecular function, GO:0008094)
- RAD5: enables, ISS

D-aminoacyl-tRNA deacylase activity (molecular function, GO:0051499)
- DTD1 (D-aminoacyl-tRNA deacylase): enables, ISS

DNA ligase (ATP) activity (molecular function, GO:0003910)
- LIG4: enables, ISS

DNA polymerase activity (molecular function, GO:0034061)
- POL2 (DNA polymerase epsilon catalytic subunit A): enables, ISS

GDP-Man:Man(1)GlcNAc(2)-PP-Dol alpha-1,3-mannosyltransferase activity (molecular function, GO:0004378)
- ALG2 (Alpha-1,3/1,6-mannosyltransferase ALG2): enables, ISS

GDP-Man:Man(2)GlcNAc(2)-PP-Dol alpha-1,6-mannosyltransferase activity (molecular function, GO:0102704)
- ALG2: enables, ISS

GDP-Man:Man(3)GlcNAc(2)-PP-Dol alpha-1,2-mannosyltransferase activity (molecular function, GO:0004377)
- ALG11 (GDP-Man:Man(3)GlcNAc(2)-PP-Dol alpha-1,2-mannosyltransferase): enables, ISS

GMP synthase (glutamine-hydrolyzing) activity (molecular function, GO:0003922)
- GUA1: enables, ISS

GTPase activity (molecular function, GO:0003924)
- YALI0C20317g (GPN-loop GTPase 3): enables, ISS
- SRP54 (Signal recognition particle subunit SRP54): enables, ISS

Gly-tRNA(Ala) deacylase activity (molecular function, GO:0106026)
- DTD1: enables, ISS

L-lysine N6-acetyltransferase activity (molecular function, GO:0090595)
- LYC1 (Lysine acetyltransferase): enables, EXP PMID:8082161

NADH dehydrogenase activity (molecular function, GO:0003954)
- CBR1: enables, ISS

NADP binding (molecular function, GO:0050661)
- YALI0B16192g: enables, ISS

NADPH binding (molecular function, GO:0070402)
- TSC10: enables, ISS

RNA NAD+-cap (NAD+-forming) hydrolase activity (molecular function, GO:0110152)
- RAI1 (Decapping nuclease RAI1): enables, ISS

RNA binding (molecular function, GO:0003723)
- SET1 (Histone-lysine N-methyltransferase, H3 lysine-4 specific): enables, ISS
- CWC15: enables, ISS

U6 snRNA binding (molecular function, GO:0017070)
- CWC2: enables, ISS

acetyl-CoA C-acyltransferase activity (molecular function, GO:0003988)
- POT1 (3-ketoacyl-CoA thiolase, peroxisomal): enables, ISS

aminopeptidase activity (molecular function, GO:0004177)
- YALI0F00396g: enables, ISS

carbamoyl-phosphate synthase (glutamine-hydrolyzing) activity (molecular function, GO:0004088)
- CPA1 (Carbamoyl phosphate synthase arginine-specific small chain): enables, ISS

ceramide binding (molecular function, GO:0097001)
- SVF1: enables, ISS

chitobiosyldiphosphodolichol beta-mannosyltransferase activity (molecular function, GO:0004578)
- ALG1: enables, ISS

citrate transmembrane transporter activity (molecular function, GO:0015137)
- CEX1: enables, IMP PMID:32990722

cytochrome-b5 reductase activity, acting on NAD(P)H (molecular function, GO:0004128)
- CBR1: enables, ISS

cytochrome-b5 reductase activity, acting on NADH (molecular function, GO:0090524)
- CBR1: enables, ISS

cytochrome-c oxidase activity (molecular function, GO:0004129)
- COX2 (Cytochrome c oxidase subunit 2): enables, ISS
- COX3 (Cytochrome c oxidase subunit 3): enables, ISS
- COX1 (Cytochrome c oxidase subunit 1): enables, ISS

cytochrome-c peroxidase activity (molecular function, GO:0004130)
- CCP1 (Cytochrome c peroxidase, mitochondrial): enables, ISS
- YALI0D04268g (Putative cytochrome c peroxidase, mitochondrial): enables, ISS

dUTP diphosphatase activity (molecular function, GO:0004170)
- DUT1 (Deoxyuridine 5'-triphosphate nucleotidohydrolase): enables, ISS

dolichyl pyrophosphate Glc2Man9GlcNAc2 alpha-1,2-glucosyltransferase activity (molecular function, GO:0106073)
- ALG10 (Dol-P-Glc:Glc(2)Man(9)GlcNAc(2)-PP-Dol alpha-1,2-glucosyltransferase): enables, ISS

endopolyphosphatase activity (molecular function, GO:0000298)
- PPN1 (Endopolyphosphatase): enables, ISS

enoyl-[acyl-carrier-protein] reductase (NADPH) activity (molecular function, GO:0141148)
- ETR1 (Enoyl-[acyl-carrier-protein] reductase, mitochondrial): enables, ISS

epoxide hydrolase activity (molecular function, GO:0004301)
- YALI0F00396g: enables, ISS

ferrous iron binding (molecular function, GO:0008198)
- DPH3: enables, ISS

glucan exo-1,3-beta-glucosidase activity (molecular function, GO:0004338)
- EXG1 (Glucan 1,3-beta-glucosidase): enables, ISS

glutaminase activity (molecular function, GO:0004359)
- CPA1: enables, ISS

glutathione-disulfide reductase (NADPH) activity (molecular function, GO:0004362)
- GLR1 (Glutathione reductase): enables, ISS

histone H3K4 trimethyltransferase activity (molecular function, GO:0140999)
- SET1: enables, ISS

histone acetyltransferase activity (molecular function, GO:0004402)
- ESA1 (Histone acetyltransferase ESA1): enables, ISS

histone methyltransferase activity (molecular function, GO:0042054)
- SET5 (Histone-lysine N-methyltransferase SET5): enables, ISS

homocitrate synthase activity (molecular function, GO:0004410)
- LYS1 (Homocitrate synthase, mitochondrial): enables, ISS

iron chaperone activity (molecular function, GO:0034986)
- DPH3: enables, ISS

iron-sulfur cluster binding (molecular function, GO:0051536)
- NAR1: enables, ISS

isocitrate lyase activity (molecular function, GO:0004451)
- ICL1 (Isocitrate lyase): enables, ISS

mRNA dihydrouridine synthase activity (molecular function, GO:0106414)
- DUS3 (tRNA-dihydrouridine(47) synthase [NAD(P)(+)]): enables, ISS

magnesium ion transmembrane transporter activity (molecular function, GO:0015095)
- LPE10: enables, ISS

mannitol 2-dehydrogenase (NADP+) activity (molecular function, GO:0050085)
- YALI0B16192g: enables, IDA PMID:23608762

methylisocitrate lyase activity (molecular function, GO:0046421)
- YALI0F31999g (2-methylisocitrate lyase, mitochondrial): enables, EXP PMID:7117251
- ICL1: enables, ISS

microtubule binding (molecular function, GO:0008017)
- NDC80: enables, ISS
- NUF2 (Probable kinetochore protein NUF2): enables, ISS

palmitoyl-(protein) hydrolase activity (molecular function, GO:0008474)
- YALI0A18337g (Acyl-protein thioesterase 1): enables, ISS

peptide 2-hydroxyisobutyryltransferase activity (molecular function, GO:0106226)
- ESA1: enables, ISS

peptide crotonyltransferase activity (molecular function, GO:0140064)
- ESA1: enables, ISS

peroxisome signal sequence receptor activity (molecular function, GO:0000268)
- PEX20: enables, IDA PMID:9679140

phosphoglycerate kinase activity (molecular function, GO:0004618)
- PGK1 (Phosphoglycerate kinase): enables, ISS

phosphoribosylamine-glycine ligase activity (molecular function, GO:0004637)
- ADE1 (Bifunctional purine biosynthetic protein ADE1): enables, ISS

phosphoribosylformylglycinamidine cyclo-ligase activity (molecular function, GO:0004641)
- ADE1: enables, ISS

polynucleotide 5'-hydroxyl-kinase activity (molecular function, GO:0051731)
- GRC3: enables, ISS

pre-mRNA binding (molecular function, GO:0036002)
- CWC2: enables, ISS

protein carrier activity (molecular function, GO:0140597)
- PEX20: enables, IDA PMID:31042004; enables, IDA PMID:9679140

protein serine kinase activity (molecular function, GO:0106310)
- BUD32 (EKC/KEOPS complex subunit BUD32): enables, ISS
- ATG1 (Serine/threonine-protein kinase ATG1): enables, ISS
- HOG1 (Mitogen-activated protein kinase HOG1): enables, ISS

protein-cysteine S-palmitoyltransferase activity (molecular function, GO:0019706)
- ERF2 (Palmitoyltransferase ERF2): enables, ISS

protein-lysine-acetyltransferase activity (molecular function, GO:0061733)
- ESA1: enables, ISS
- HAT1 (Histone acetyltransferase type B catalytic subunit): enables, ISS

saccharopine dehydrogenase (NAD+, L-lysine-forming) activity (molecular function, GO:0004754)
- LYS5 (Saccharopine dehydrogenase [NAD(+), L-lysine-forming]): enables, ISS

serine-type endopeptidase activity (molecular function, GO:0004252)
- XPR2 (Alkaline extracellular protease): enables, EXP PMID:6750031; enables, EXP PMID:2649495; enables, EXP PMID:17432872

signal peptidase activity (molecular function, GO:0009003)
- SEC11 (Signal peptidase complex catalytic subunit SEC11): enables, ISS

snRNA pseudouridine synthase activity (molecular function, GO:0106032)
- PUS1 (tRNA pseudouridine synthase 1): enables, ISS

snoRNA binding (molecular function, GO:0030515)
- NOP14: enables, ISS

sterol 3-beta-glucosyltransferase activity (molecular function, GO:0016906)
- ATG26 (Sterol 3-beta-glucosyltransferase): enables, ISS

superoxide dismutase activity (molecular function, GO:0004784)
- SOD1 (Superoxide dismutase [Cu-Zn]): enables, ISS

tRNA (guanosine(9)-N1)-methyltransferase activity (molecular function, GO:0052905)
- TRM10 (tRNA (guanine(9)-N1)-methyltransferase): enables, ISS

tRNA binding (molecular function, GO:0000049)
- NCS6: enables, ISS

tRNA pseudouridine synthase activity (molecular function, GO:0106029)
- PUS1: enables, ISS

trehalose synthase activity (molecular function, GO:0102986)
- TPS1: enables, IGI with UniProtKB:Q00764 PMID:21931609

ubiquitin protein ligase activity (molecular function, GO:0061630)
- PEX2 (Peroxisomal biogenesis factor 2): enables, ISS
- RAD5: enables, ISS
- RAD18 (Postreplication repair E3 ubiquitin-protein ligase RAD18): enables, ISS

zinc ion binding (molecular function, GO:0008270)
- YALI0F00396g: enables, ISS
- CYM1: enables, ISS

2-(3-amino-3-carboxypropyl)histidine synthase complex (cellular component, GO:0120513)
- DPH1: part of, ISS
- DPH2: part of, ISS

DASH complex (cellular component, GO:0042729)
- DAD2: part of, ISS
- DAM1: part of, ISS
- SPC19: part of, ISS
- DAD1: part of, ISS
- DAD4: part of, ISS

Golgi membrane (cellular component, GO:0000139)
- YOP1 (Protein YOP1): located in, ISS
- ATG9 (Autophagy-related protein 9): located in, ISS

Ndc80 complex (cellular component, GO:0031262)
- SPC25 (Probable kinetochore protein SPC25): part of, ISS
- SPC24: part of, ISS
- NDC80: part of, ISS
- NUF2: part of, ISS

Prp19 complex (cellular component, GO:0000974)
- CWC2: part of, ISS

Set1C/COMPASS complex (cellular component, GO:0048188)
- SET1: part of, ISS

chromosome (cellular component, GO:0005694)
- SET5: located in, ISS
- RAD5: located in, ISS
- ESA1: located in, ISS

cis-Golgi network membrane (cellular component, GO:0033106)
- SVF1: located in, ISS

cytoplasm (cellular component, GO:0005737)
- RMT2 (Protein arginine N-methyltransferase 2): located in, ISS
- PNO1 (Pre-rRNA-processing protein PNO1): located in, ISS
- YALI0F00396g: located in, ISS
- SRP54: located in, ISS
- DPH1: located in, ISS
- PGK1: located in, ISS
- GLC3: located in, ISS
- BUD32: located in, ISS
- SFH5 (Phosphatidylinositol transfer protein SFH5): located in, ISS
- BCP1 (Protein BCP1): located in, ISS
- ATG4 (Probable cysteine protease ATG4): located in, ISS
- DTD1: located in, ISS
- ATG1: located in, ISS
- SVF1: located in, ISS
- YALI0A18337g: located in, ISS
- GLR1: located in, ISS
- DUS3: located in, ISS
- AMN1 (Antagonist of mitotic exit network protein 1): located in, ISS
- TRM10: located in, ISS
- SOD1: located in, ISS
- ATG26: located in, ISS
- RLP24 (Ribosome biogenesis protein RLP24): located in, ISS
- TRR1 (Thioredoxin reductase): located in, ISS
- YAE1: located in, ISS
- SET5: located in, ISS
- IML2 (Inclusion body clearance protein IML2): located in, ISS
- DPH2: located in, ISS
- ATG13 (Autophagy-related protein 13): located in, ISS

cytoplasmic side of endoplasmic reticulum membrane (cellular component, GO:0098554)
- ALG1: is active in, ISS

cytoplasmic vesicle membrane (cellular component, GO:0030659)
- ATG9: located in, ISS

cytosol (cellular component, GO:0005829)
- NCS2: located in, ISS
- NCS6: located in, ISS
- PEX20: is active in, IDA PMID:9679140

endoplasmic reticulum (cellular component, GO:0005783)
- SRP54: located in, ISS

endoplasmic reticulum lumen (cellular component, GO:0005788)
- KAR2: located in, ISS

endoplasmic reticulum membrane (cellular component, GO:0005789)
- SEC11: located in, ISS
- ERF2: located in, ISS
- YOP1: located in, ISS
- ALG2: located in, ISS
- SFH5: located in, ISS
- SPC3 (Signal peptidase complex subunit 3): located in, ISS
- RFT1: located in, ISS
- SVF1: located in, ISS
- TSC10: located in, ISS
- ALG14 (UDP-N-acetylglucosamine transferase subunit ALG14): located in, ISS
- ALG1: located in, ISS
- SQS1 (Squalene synthase): located in, ISS
- ALG11: located in, ISS
- ATG2 (Autophagy-related protein 2): located in, ISS
- ERF4 (Ras modification protein ERF4): located in, ISS
- ATG9: located in, ISS
- ALG10: located in, ISS

extracellular region (cellular component, GO:0005576)
- XPR2: located in, EXP PMID:7954894; located in, EXP PMID:9353927; located in, EXP PMID:6750031

glyoxysome (cellular component, GO:0009514)
- ICL1: located in, ISS

membrane (cellular component, GO:0016020)
- ATG26: located in, ISS

mitochondrial inner membrane (cellular component, GO:0005743)
- COX16 (Cytochrome c oxidase assembly protein COX16, mitochondrial): located in, ISS
- QCR7 (Cytochrome b-c1 complex subunit 7): located in, ISS
- MRS2 (Mitochondrial inner membrane magnesium transporter MRS2): located in, ISS
- COB (Cytochrome b): located in, ISS
- COX2: located in, ISS
- COX3: located in, ISS
- QCR2 (Cytochrome b-c1 complex subunit 2, mitochondrial): located in, ISS
- LPE10: located in, ISS
- COX1: located in, ISS
- TIM22 (Mitochondrial import inner membrane translocase subunit TIM22): located in, ISS
- N7BM (NADH dehydrogenase [ubiquinone] 1 alpha subcomplex subunit N7BM): located in, ISS
- ATM1 (Iron-sulfur clusters transporter ATM1, mitochondrial): located in, ISS

mitochondrial intermembrane space (cellular component, GO:0005758)
- CCP1: located in, ISS
- YALI0D04268g: located in, ISS
- CYM1: located in, ISS

mitochondrial matrix (cellular component, GO:0005759)
- HEM1: located in, ISS
- ISU1 (Iron sulfur cluster assembly protein 1, mitochondrial): located in, ISS
- CCP1: located in, ISS
- YALI0D04268g: located in, ISS
- ETR1: located in, ISS
- CYM1: located in, ISS
- YALI0F11957g: located in, ISS
- CAF17 (Iron-sulfur cluster assembly factor IBA57 homolog, mitochondrial): located in, ISS
- YALI0E02684g: located in, EXP PMID:7117251
- CPA1: located in, ISS

mitochondrial outer membrane (cellular component, GO:0005741)
- CBR1: located in, ISS
- GEM1 (Mitochondrial Rho GTPase 1): located in, ISS

mitochondrion (cellular component, GO:0005739)
- PDH1: located in, EXP PMID:7117251
- PGK1: located in, ISS
- GLR1: located in, ISS
- N7BML (NADH-ubiquinone oxidoreductase assembly factor N7BML): located in, EXP PMID:25902503
- CCM1 (Mitochondrial 15S rRNA processing factor CCM1): located in, ISS

nuclear membrane (cellular component, GO:0031965)
- ALG14: located in, ISS

nucleolus (cellular component, GO:0005730)
- NOP14: located in, ISS

nucleus (cellular component, GO:0005634)
- RMT2: located in, ISS
- YALI0F00396g: located in, ISS
- CHL1: located in, ISS
- SFH1 (Chromatin structure-remodeling complex subunit SFH1): located in, ISS
- DAD2: located in, ISS
- TRM6 (tRNA (adenine(58)-N(1))-methyltransferase non-catalytic subunit TRM6): located in, ISS
- SPC25: located in, ISS
- RAI1: located in, ISS
- LIG4: located in, ISS
- BUD32: located in, ISS
- BCP1: located in, ISS
- ATG4: located in, ISS
- PUS1: located in, ISS
- SVF1: located in, ISS
- YALI0A18337g: located in, ISS
- IPI3 (Pre-rRNA-processing protein IPI3): located in, ISS
- DUS3: located in, ISS
- AMN1: located in, ISS
- DAM1: located in, ISS
- TRM10: located in, ISS
- SPC24: located in, ISS
- SPC19: located in, ISS
- DAD1: located in, ISS
- RLP24: located in, ISS
- YAE1: located in, ISS
- SET5: located in, ISS
- RAD5: located in, ISS
- DAD4: located in, ISS
- TRM61 (tRNA (adenine(58)-N(1))-methyltransferase catalytic subunit TRM61): located in, ISS
- IML2: located in, ISS
- CSE4 (Histone H3-like centromeric protein CSE4): located in, ISS
- ESA1: located in, ISS
- RAD18: located in, ISS
- CWC15: located in, ISS

peroxisomal matrix (cellular component, GO:0005782)
- PEX20: located in, EXP PMID:9679140

peroxisomal membrane (cellular component, GO:0005778)
- YALI0_D27302g: is active in, IDA PMID:10637297
- PEX2: located in, ISS
- PEX20: is active in, IDA PMID:9679140
- PEX6: located in, ISS

peroxisome (cellular component, GO:0005777)
- POT1: located in, ISS

phagophore assembly site (cellular component, GO:0000407)
- ATG4: located in, ISS
- ATG13: located in, ISS

phagophore assembly site membrane (cellular component, GO:0034045)
- ATG1: located in, ISS
- ATG16 (Autophagy protein 16): located in, ISS
- ATG2: located in, ISS
- ATG9: located in, ISS

plasma membrane (cellular component, GO:0005886)
- CEX1: located in, IDA PMID:32990722

vacuolar membrane (cellular component, GO:0005774)
- YALI0C01133g (Vacuolar membrane protease): located in, ISS
- ATG8 (Autophagy-related protein 8): located in, ISS
- PPN1: located in, ISS
